GO term: olfactory nerve development
Species: Rattus norvegicus
Database: Gene Ontology annotations
Description: The process whose specific outcome is the progression of the olfactory nerve over time, from its formation to the mature structure. The olfactory nerve is a collection of sensory nerve rootlets that extend down from the olfactory bulb to the olfactory mucosa of the upper parts of the nasal cavity. This nerve conducts odor information to the brainstem.
Identifier: GO:0021553
Synonyms: cranial nerve 1 development; cranial nerve I development
Parent terms: is a cranial nerve development
Child terms with annotated genes: olfactory nerve morphogenesis (3); olfactory nerve maturation (2)
Aspect: biological process
Evidence codes: IEP expression pattern; ISO sequence orthology

Genes annotated directly (4):
- Rtn4 (reticulon 4): involved in, IEP PMID:16262653
- Ntrk1 (neurotrophic receptor tyrosine kinase 1): involved in, IEP PMID:8778281
- Chd7 (chromodomain helicase DNA binding protein 7): acts upstream of or within, ISO
- Sall1 (spalt-like transcription factor 1): acts upstream of or within, ISO | involved in, ISO

Further genes annotated to more specific terms (5):
- Cngb1 (cyclic nucleotide gated channel subunit beta 1)
- Dmd (dystrophin)
- Plxna1 (plexin A1)
- Plxna3 (plexin A3)
- Slc24a4 (solute carrier family 24 member 4)
